# Angina

Organism: Homo sapiens
Source: Harmonizome dataset DisGeNET Gene-Phenotype Associations
Set type: phenotype
Association: gene-phenotype associations curated from genetic association studies
Measurement: genetic association by data aggregation from genome-wide association and other genetic association studies

Genes (133):
ABCG5, ABCG8, OPA1, PCSK9, JTB, YWHAZ, CNTN3, GLA, CTLA4, VIP, MMP3, ABCC6, SCN5A, TNF, VPS51, IL1B, PLB1, AGTR1, CXCL16, FGF4, PAPPA, DLD, CETP, IL10, KLK3,
GATA4, CYP27A1, ADRB1, GLB1, PLA2G1B, TET2, QRSL1, APOA1, LAD1, FGF21, NR1I2, HSPA5, F3, ICAM1, PRTN3, PLA2G7, PMM2, CPSF4, ENPP1, GCG, F5, EDN1, CPB2, ITGA2B, ZC4H2,
CRP, FERMT3, SERPINA5, GLP1R, APOB, LDLR, GDF10, IFNG, GNB3, CCS, TNFRSF1B, APOE, IL1RN, PIGA, IL37, WASF1, CCL2, LDLRAP1, VEGFA, LPA, TNNI3, SERPINE1, HLA-DPA1, CLCN1, ALB,
CAD, HLA-DPB1, PPP1R2C, MPI, JAK2, PRKCD, ABCB1, MPL, IL7, ADIPOQ, IGF2R, PLA2G6, CD14, CXCL8, TBC1D9, SMCP, KDR, PTPN22, NOS3, PLXNA2, NR2F2, CRELD1, ACE, NOS1, PTEN,
ZGLP1, XYLT2, AVP, CYP4F2, CD34, POC1A, SELL, IDUA, APOC3, LIPC, PROM1, OXCT1, PLAU, NOS2, TNFSF10, ITGB2, GATA6, IL6, IL1A, RENBP, LMNA, EHMT1, CMAS, NLRP3, PLA2G2A,
ADAM10, KLF14, PYGM, MOCOS, LCAT, CYP19A1, XYLT1, ZMPSTE24

Link: https://www.disgenet.org/browser/0/1/0/C0002962
